Organism: Homo sapiens
Source: Human Phenotype Ontology gene annotations

Genes with this phenotype in their diseases (1):
- EDA (ectodysplasin A): tooth agenesis, selective, X-linked, 1 (OMIM:313500, 5/5)

Phenotype: Aplasia of the maxilla
A congenital defect characterized by absence of the Maxilla.
Identifier: HP:0010667
Synonyms: Absence of the maxilla; Absence of upper jaw bones; Agenesis of the maxilla; Aplasia of the upper jaw bones; Failure of development of maxilla
Parent terms: is a Abnormal maxilla morphology; is a Aplasia of facial bones
